Mkl2
Mus musculus, miEAA, TransmiR Transcription factors precursor

microRNAs (2):
mmu-mir-1843a, mmu-mir-6236
